urea transmembrane transport
Arabidopsis thaliana, Gene Ontology annotations

The process in which urea, the water-soluble compound H2N-CO-NH2, is transported from one side of a membrane to the other by means of some agent such as a transporter or pore.

Identifier: GO:0071918
Synonyms: urea membrane transport
Parent terms: is a urea transport; is a transmembrane transport
Aspect: biological process
Evidence codes: IBA biological aspect of ancestor; IDA direct assay; IEA electronic annotation

Genes annotated directly (1):
- DUR3 (urea-proton symporter DEGRADATION OF UREA 3 (DUR3)): involved in, IDA PMID:12615950; IEA; IBA

Genes annotated directly: involved in, IEA (4):
- GAMMA-TIP (gamma tonoplast intrinsic protein)
- NIP6;1 (NOD26-like intrinsic protein 6;1)
- TIP1;3 (tonoplast intrinsic protein 1;3)
- TIP5;1 (tonoplast intrinsic protein 5;1)
